microRNA set: AQR
Species: Homo sapiens
Database: miEAA, NPInter mature

microRNAs (10):
- hsa-miR-378c
- hsa-miR-378b
- hsa-miR-378d
- hsa-miR-378e
- hsa-miR-422a
- hsa-miR-378f
- hsa-miR-184
- hsa-miR-378a-5p
- hsa-miR-378i
- hsa-miR-378h
